Organism: Mus musculus
Source: MSigDB 2026.2.Mm, Mammalian Phenotype Ontology

Members (19):
B4galt1 C3 Cfh Clu Col4a1 Col4a3 Col4a4 Col4a5 Ddr1 Fgl2 Lama5 Man2a1 Mgat2 Mocs2 Myh9 Myo1e Scarf1 Scgb1a1 Txnip

Gene list: MP_HEMATURIA
presence of blood in the urine
Exact source: MP:0005161
